toxaphene
Homo sapiens, DSigDB

Evidence: PubChem bioassay activity

Targets (10):
- ALDH1A1 (aldehyde dehydrogenase 1 family member A1): Potency 14.1254 uM
- AR (androgen receptor): Potency 26.6032 uM; Potency 34.2714 uM
- CXCL8 (C-X-C motif chemokine ligand 8): Potency 66.8242 uM
- CYP19A1 (cytochrome P450 family 19 subfamily A member 1): Potency 29.8493 uM; Potency 60.3853 uM
- CYP3A4 (cytochrome P450 family 3 subfamily A member 4): Potency 5.0119 uM
- ESR1 (estrogen receptor 1): Potency 3.8101 uM; Ratio Potency (uM) 26.8062 uM; Potency 26.8325 uM; Ratio Potency (uM) 54.2829 uM
- HSPB1 (heat shock protein family B (small) member 1): Ratio Potency (uM) 54.3164 uM
- NFE2L2 (NFE2 like bZIP transcription factor 2): Ratio Potency (uM) 9.57043 uM; Potency 37.578 uM; Potency 66.8242 uM
- PPARG (peroxisome proliferator activated receptor gamma): Ratio Potency (uM) 26.8325 uM
- TSHR (thyroid stimulating hormone receptor): Potency 39.8107 uM
